# FES (FES proto-oncogene, tyrosine kinase)

Organism: Homo sapiens
Source: KEA3, HIPPIE library
Content: binding partners from HIPPIE

Interacting proteins (49):
DPYSL2 JAK2 IRS1 ZNF746 AR BCR TERF1 IL4R PSMD13 FYN MDFI FKBP4 NEDD4 MET BCAR1 KDR GAB1 RND1 CSF2RB ZNF775 IRS2 EGFR NSF DPYSL5 FES
TRIM28 ABI1 HSPA4 RASA3 PPID JAK1 RASA1 APP FKBP5 STAT3 POT1 EZR HSH2D HSP90AB1 KIT PIK3R1 RRAS DSP HSP90AA1 PLXNA1 PTGES3 JAK3 DOK1 PDE4DIP
